Organism: Mus musculus
Source: Gene Ontology annotations
Aspect: molecular function
Evidence codes: IBA biological aspect of ancestor; IDA direct assay; IEA electronic annotation; ISO sequence orthology; ISS sequence or structural similarity; TAS traceable author statement

Genes annotated directly (12):
- Dbn1 (drebrin 1): enables, ISS; ISO
- Cttn (cortactin): enables, IEA; ISO
- Rhoq (ras homolog family member Q): enables, IEA; ISO
- Vasp (vasodilator-stimulated phosphoprotein): enables, IBA; IEA; ISO
- Enah (ENAH actin regulator): enables, IDA PMID:10069337; IBA
- Cyfip1 (cytoplasmic FMR1 interacting protein 1): enables, TAS PMID:14765121
- Pclo (piccolo (presynaptic cytomatrix protein)): enables, IDA PMID:10508862
- Actg1 (actin, gamma, cytoplasmic 1): enables, IEA; ISO
- Evl (Ena-vasodilator stimulated phosphoprotein): enables, IDA PMID:10945997; IBA
- Fmnl1 (formin-like 1): enables, IDA PMID:10958683
- Htt (huntingtin): enables, ISO; IEA
- Diaph1 (diaphanous related formin 1): enables, IDA PMID:9214622

GO term: profilin binding
Binding to profilin, an actin-binding protein that forms a complex with G-actin and prevents it from polymerizing to form F-actin.
Identifier: GO:0005522
Parent terms: is a protein binding
